# L-368899

Organism: Homo sapiens
Source: Probes & Drugs

Targets (6):
- AVPR1A (arginine vasopressin receptor 1A): biochemical pActivity 6.75
- AVPR2 (arginine vasopressin receptor 2): biochemical pActivity 6.23
- OPRK1 (opioid receptor kappa 1): biochemical pActivity 8.39
- OXTR (oxytocin receptor): antagonist; biochemical pActivity 8.1
- SIGMAR1 (sigma receptor chaperone 1): biochemical pActivity 7.16
- TMEM97 (transmembrane protein 97): biochemical pActivity 6.51
